Organism: Homo sapiens
Source: MSigDB 2026.2.Hs, KEGG MEDICUS pathways

Members (26):
- KIF5A (kinesin family member 5A)
- KIF5B (kinesin family member 5B)
- KIF5C (kinesin family member 5C)
- KLC1 (kinesin light chain 1)
- KLC2 (kinesin light chain 2)
- KLC3 (kinesin light chain 3)
- KLC4 (kinesin light chain 4)
- TRAK1 (trafficking kinesin protein 1)
- TRAK2 (trafficking kinesin protein 2)
- TUBA1A (tubulin alpha 1a)
- TUBA1B (tubulin alpha 1b)
- TUBA1C (tubulin alpha 1c)
- TUBA3C (tubulin alpha 3c)
- TUBA3D (tubulin alpha 3d)
- TUBA3E (tubulin alpha 3e)
- TUBA4A (tubulin alpha 4a)
- TUBA8 (tubulin alpha 8)
- TUBB (tubulin beta class I)
- TUBB1 (tubulin beta 1 class VI)
- TUBB2A (tubulin beta 2A class IIa)
- TUBB2B (tubulin beta 2B class IIb)
- TUBB3 (tubulin beta 3 class III)
- TUBB4A (tubulin beta 4A class IVa)
- TUBB4B (tubulin beta 4B class IVb)
- TUBB6 (tubulin beta 6 class V)
- TUBB8 (tubulin beta 8 class VIII)

Gene set: KEGG_MEDICUS_REFERENCE_ANTEROGRADE_AXONAL_DENDRITE_TRANSPORT_KINESIN_1
Pathway Definition from KEGG: (TRAK1/2) == (KIF5+KLC) == (TUBA+TUBB). Anterograde axonal/dendrite transport, Kinesin-1. Pathway ID: N01859. Pathway type: Reference. Pathway class: nt06541 Cytoskeleton in neurons.
Exact source: N01859
